Organism: Homo sapiens
Source: Harmonizome dataset DISEASES Text-mining Gene-Disease Association Evidence Scores
Set type: disease
Association: gene-disease associations from automated text-mining of biomedical literature
Measurement: association by text-mining

Genes (12):
- SLC3A2 (solute carrier family 3 member 2)
- IGHV1-2 (immunoglobulin heavy variable 1-2)
- WARS1 (tryptophanyl-tRNA synthetase 1)
- PNMT (phenylethanolamine N-methyltransferase)
- CBLIF (cobalamin binding intrinsic factor)
- MYD88 (MYD88 innate immune signal transduction adaptor)
- FUT4 (fucosyltransferase 4)
- CDR2 (cerebellar degeneration related protein 2)
- CD79A (CD79a molecule)
- NRAS (NRAS proto-oncogene, GTPase)
- KRAS (KRas proto-oncogene, GTPase)
- HRAS (HRas proto-oncogene, GTPase)

Gene set: gamma heavy chain disease
A heavy chain disease that results from an overproduction of gamma antibody (IgG). (Human Disease Ontology, DOID_0060127)
